Relations of Homo sapiens ULBP3 in curated interaction databases, through Pathway Commons

ULBP3 interacts with ABCE1 (BioGRID) [PMID 25659154]; ACE2 (BioGRID) [PMID 37499664]; APEX1 (BIND) [PMID 15674341]; ATF2 (BIND) [PMID 15546613]; BRICD5 (BioGRID) [PMID 33961781]; BTNL9 (BioGRID) [PMID 33961781]; CCNL2 (IntAct/BioGRID) [PMID 26186194, 28514442, 33961781]; CD1B (IntAct/BioGRID) [PMID 26186194, 28514442, 33961781]; CD200R1 (BioGRID) [PMID 33961781]; CEACAM21 (IntAct/BioGRID) [PMID 26186194, 28514442, 33961781]; CERS2 (BioGRID) [PMID 33961781]; CTLA4 (BioGRID) [PMID 33961781]; CTNNB1 (BIND) [PMID 15735679]; DDX5 (BIND) [PMID 15660129]; DUSP22 (IntAct/BioGRID) [PMID 28514442]; E2F1 (BIND) [PMID 11799066, 11799067]; E2F4 (BIND) [PMID 11799066, 11799067, 15525513, 15782160]; EP300 (BIND) [PMID 11314031]; FAM234A (BioGRID) [PMID 33961781]; FCGR1A (IntAct/BioGRID) [PMID 28514442]; FCGRT (IntAct/BioGRID) [PMID 28514442, 33961781]; FOS (IntAct) [PMID 32814053]; GINM1 (IntAct/BioGRID) [PMID 26186194, 28514442]; GJB7 (IntAct/BioGRID) [PMID 28514442, 33961781]; GPRC5D (BioGRID) [PMID 33961781].
ULBP3 interacts with H4C1 (BIND) [PMID 15688035]; H4C11 (BIND) [PMID 15688035]; H4C12 (BIND) [PMID 15688035]; H4C13 (BIND) [PMID 15688035]; H4C14 (BIND) [PMID 15688035]; H4C15 (BIND) [PMID 15688035]; H4C16 (BIND) [PMID 15688035]; H4C2 (BIND) [PMID 15688035]; H4C3 (BIND) [PMID 15688035]; H4C4 (BIND) [PMID 15688035]; H4C5 (BIND) [PMID 15688035]; H4C6 (BIND) [PMID 15688035]; H4C8 (BIND) [PMID 15688035]; H4C9 (BIND) [PMID 15688035]; HCRTR2 (BioGRID) [PMID 33961781]; HCST (HPRD) [PMID 11239445]; HDAC1 (BIND) [PMID 15674334]; HLA-DPA1 (IntAct/BioGRID) [PMID 26186194, 28514442, 33961781]; HNF4A (BIND) [PMID 14988562]; HPN (BioGRID) [PMID 33961781]; IL13RA2 (IntAct/BioGRID) [PMID 28514442, 33961781]; IL27RA (IntAct/BioGRID) [PMID 28514442, 33961781]; IL2RA (BioGRID) [PMID 33961781]; IL3RA (BioGRID) [PMID 33961781]; JUN (BIND) [PMID 15546613].
ULBP3 interacts with KDM5A (BIND) [PMID 15949438]; KLRK1 (BIND/IntAct/HPRD) [PMID 11239445, 11754823, 18544572, 28559451]; MED1 (BIND) [PMID 15989967]; MED21 (BIND) [PMID 15989967]; MITF (BIND) [PMID 15716956]; MYC (BIND) [PMID 15856024]; NHLRC3 (BioGRID) [PMID 33961781]; NRSN1 (BioGRID) [PMID 33961781]; PARM1 (BioGRID) [PMID 33961781]; PAX3 (BIND) [PMID 15688035]; PCDHA9 (BioGRID) [PMID 33961781]; PDGFRA (BioGRID) [PMID 33961781]; POLR2A (BIND) [PMID 15899964]; POLRMT (BIND) [PMID 16079853]; PSCA (BioGRID) [PMID 33961781]; PTH2R (BioGRID) [PMID 33961781]; PTP4A3 (BioGRID) [PMID 33961781]; PVR (IntAct/BioGRID) [PMID 28514442]; RAET1E (IntAct/BioGRID) [PMID 28514442, 33961781]; RB1 (BIND) [PMID 15716956, 15949438]; RBCK1 (IntAct/BioGRID) [PMID 30561431]; RBL2 (BIND) [PMID 15525513, 15949438]; RHOBTB1 (BIND) [PMID 15949438]; RYK (BioGRID) [PMID 33961781]; SCN3B (BioGRID) [PMID 33961781].
ULBP3 interacts with SHARPIN (IntAct/BioGRID) [PMID 30561431]; SLAMF8 (BioGRID) [PMID 33961781]; SLC39A12 (IntAct/BioGRID) [PMID 28514442, 33961781]; SLC39A5 (IntAct/BioGRID) [PMID 28514442, 33961781]; SLITRK2 (BioGRID) [PMID 33961781]; SMARCA4 (BIND) [PMID 15780937]; SOX2 (BioGRID) [PMID 34732716]; SP1 (BIND) [PMID 11314031, 15674334]; SP3 (BIND) [PMID 11314031]; ST14 (BioGRID) [PMID 33961781]; TAF1 (BIND) [PMID 15899964]; TAF4B (BIND) [PMID 15601843]; TANK (IntAct/BioGRID) [PMID 30561431]; TMEM30B (IntAct/BioGRID) [PMID 28514442, 33961781]; TNFSF8 (IntAct/BioGRID) [PMID 28514442, 33961781]; TP53 (BIND) [PMID 15660129, 15674334, 15856012, 15989967, 16009130]; TP63 (BIND) [PMID 15856012]; TP73 (BIND) [PMID 15856012, 15893728]; TRPV3 (BioGRID) [PMID 33961781]; TSPAN1 (BioGRID) [PMID 33961781]; ULBP1 (IntAct/BioGRID) [PMID 28514442, 33961781]; UQCRC1 (IntAct) [PMID 32814053]; VAMP5 (BioGRID) [PMID 33961781]; VCAM1 (BioGRID) [PMID 33961781]; ZBTB17 (BIND) [PMID 15856024, 16142238].
ULBP3 interacts with ZDHHC23 (BioGRID) [PMID 33961781].
ULBP3 is in a complex with HCST (CORUM) [PMID 11239445]; KLRK1 (CORUM) [PMID 11239445].